cerebellar Purkinje cell differentiation
Danio rerio, ZFIN single-gene phenotypes, by affected structure or process

The process in which neuroblasts acquire specialized structural and/or functional features that characterize the mature cerebellar Purkinje cell. Differentiation includes the processes involved in commitment of a neuroblast to a Purkinje cell fate. A Purkinje cell is an inhibitory GABAergic neuron found in the cerebellar cortex that projects to the deep cerebellar nuclei and brain stem.

Identifier: GO:0021702
Parent terms: is a cell differentiation in hindbrain; is a central nervous system neuron differentiation; is a GABAergic neuron differentiation; part of cerebellar Purkinje cell layer formation
Aspect: biological process

Genes whose perturbation gives this phenotype (3):
- arl13b (ARF like GTPase 13B): (decreased occurrence) arl13b<hi459Tg/hi459Tg> ZDB-PUB-200820-2; (decreased occurrence) AB + MO1-arl13b ZDB-PUB-200820-2
- atxn7 (ataxin 7): (disrupted) AB + MO2-atxn7 ZDB-PUB-121220-1
- klf8 (KLF transcription factor 8): (disrupted) WT + MO1-klf8 ZDB-PUB-141223-6
